# telomere maintenance via base-excision repair

Organism: Rattus norvegicus
Source: Gene Ontology annotations
Aspect: biological process
Evidence codes: ISO sequence orthology

A telomere maintenance process that occurs by base-excision repair of telomeric DNA in response to DNA damage. Telomeric sequences are particularly susceptible to oxidative DNA damage, due to their G-rich nature.

Genes annotated directly (1):
- Apex1 (apurinic/apyrimidinic endodeoxyribonuclease 1): involved in, ISO

Identifier: GO:0097698
Parent terms: is a base-excision repair; is a telomere maintenance in response to DNA damage
